Relations of Homo sapiens NPB in curated interaction databases, through Pathway Commons

NPB interacts with ACTA2 (IntAct/BioGRID) [PMID 28514442, 33961781]; ACTB (IntAct/BioGRID) [PMID 28514442, 33961781]; ACTC1 (IntAct/BioGRID) [PMID 28514442, 33961781]; ADSS2 (IntAct/BioGRID) [PMID 28514442, 33961781]; AMY1A (IntAct/BioGRID) [PMID 28514442, 33961781]; AMY1B (IntAct/BioGRID) [PMID 28514442, 33961781]; AMY1C (IntAct/BioGRID) [PMID 28514442, 33961781]; CBX5 (IntAct/BioGRID) [PMID 28514442]; CRNN (IntAct/BioGRID) [PMID 28514442, 33961781]; CST2 (IntAct/BioGRID) [PMID 28514442, 33961781]; CST4 (IntAct/BioGRID) [PMID 28514442, 33961781]; DPH7 (IntAct/BioGRID) [PMID 28514442, 33961781]; ECE1 (IntAct/BioGRID) [PMID 28514442, 33961781]; FKBP4 (IntAct/BioGRID) [PMID 28514442, 33961781]; HSPA5 (IntAct/BioGRID) [PMID 28514442, 33961781]; IGHA1 (IntAct) [PMID 28514442]; IGHA2 (IntAct) [PMID 28514442]; IGKC (IntAct) [PMID 28514442]; IL16 (IntAct/BioGRID) [PMID 28514442]; JCHAIN (IntAct/BioGRID) [PMID 28514442, 33961781]; MCCC1 (IntAct/BioGRID) [PMID 28514442, 33961781]; MUC7 (IntAct/BioGRID) [PMID 28514442, 33961781]; NPBWR1 (BioGRID/HPRD) [PMID 12401809]; NPBWR2 (HPRD) [PMID 12401809]; PDP2 (IntAct/BioGRID) [PMID 28514442, 33961781].
NPB interacts with PIGR (IntAct/BioGRID) [PMID 28514442, 33961781]; PPIA (BioGRID) [PMID 28514442]; PPIB (BioGRID) [PMID 28514442, 33961781]; PROC (IntAct/BioGRID) [PMID 28514442, 33961781]; PSMD10 (BioGRID) [PMID 28514442]; PTPRG (IntAct/BioGRID) [PMID 28514442]; UBR1 (IntAct/BioGRID) [PMID 28514442, 33961781]; ZG16B (IntAct/BioGRID) [PMID 28514442, 33961781].